Gene list: 170MGBA
Species: Homo sapiens
Database: Harmonizome dataset DepMap CRISPR Gene Dependency
Description: Glioblastoma cell line (Cancer Dependency Map)
Link: https://depmap.org/portal/cell_line/ACH-002680
Set type: cell line
Association: gene-cell line associations by sensitivity of cell line to gene knockdown
Measurement: relative cell proliferation

Genes (312):
MIA3, SCMH1, RPH3AL, GABRE, TMEM88, NEMP1, SEC23A, HECA, SLC44A5, OR51B5, TTBK2, PDGFRA, PCDH18, ZFYVE19, GPATCH8, SAR1A, TNR, OXER1, FBXO30, TLCD3A, ACBD4, SPATS2, GLIS3, LHCGR, AUP1,
AHSP, FLG, QRICH2, AGRP, EXOC6B, UQCC5, SUPT3H, SURF4, FAM204A, CLPP, PRDX1, FAM3C, RARA, ZFP42, CDIP1, PDE11A, HAO2, TRH, PPP2R3A, NKG7, GTF2H5, CIMIP2C, SUCO, ZCCHC24, GPR52,
PDS5B, SCRN1, AAAS, TYROBP, TMEM219, ZNF286A, ANAPC7, CALM1, RUNX2, ANKMY1, WDR86, MSL3, GUCA1B, ESYT1, CTAGE1, CFAP91, TMEM209, NEURL1B, FAM186B, ZNF134, ADRA1A, MON2, EMID1, MSR1, KREMEN1,
IFI27L2, ZNFX1, EPS15, SPCS1, ZNF543, REXO5, ZNF611, PAPPA2, OR7A5, MFHAS1, ITGA10, TRAPPC12, MICB, SEC24A, MSL2, ATXN7L2, NEK9, STK40, FBXW2, SYTL2, RABL3, SLC25A39, C1orf162, ADISSP, WFDC5,
TNFRSF13C, GJA1, ZIM2, TGFBR1, CPLX3, RSF1, SLC44A4, G3BP1, BHLHA9, TPM3, WDFY4, NKAIN1, C1orf52, OR4S1, MTCL1, PIK3CB, TMED6, CHRNA3, SHB, CLN6, FBH1, UBE2G2, ADORA1, TNPO2, AMMECR1L,
SLC41A2, ZBED2, COP1, NME4, NAALADL2, TBC1D4, ENHO, KIF2C, CATSPERD, OR6N1, DET1, PIEZO1, SOCS3, INPP5K, MMD, BMP8B, MRI1, CES2, OR10P1, OR6C75, SNX20, CBS, IL3, PHGDH, SPEN,
FSHB, TAF15, KRTAP3-3, ATAD1, PDGFRB, SOWAHD, LMNA, TACR2, GPR156, TMEM268, ZNF420, COL9A1, WNT2B, CNR2, PODXL2, CHTOP, PIPOX, OR5W2, TBC1D22A, DUSP23, GCSAM, NKX2-2, KIT, CLCNKB, HEXIM2,
KLF1, G6PD, MLLT6, PPP2R2A, FXYD1, SFTPA2, TIAL1, C19orf25, PLK3, RAB1A, STAT1, CLPSL1, TRIP13, GPSM2, EMX2, ZNF446, DNAJC22, ZNF341, TOR4A, FICD, RNF115, CDKN3, DUSP22, ITGA2B, CD300LG,
KCNJ10, EOLA2, SLC45A2, FBXL18, PFDN4, DNPH1, HCRT, SOAT2, PPP2R5C, EVPL, SLC22A7, PFKM, EMD, TRIB2, MAPRE3, PTCHD4, PRPF40B, N4BP3, NKX1-2, BBLN, CISD3, KLHL40, USF3, OR10Z1, ESPN,
KIF3C, PPP3CC, OR13J1, TRIML2, ARMC5, KPNA6, CHAT, CISD1, OLFM2, WNT6, THAP7, ATP4B, JUN, LGMN, RPL10L, LY6G5B, APLF, ZNF662, CEP63, MAGT1, TRMT2A, SLC39A4, RBBP7, PTGES2, FAT2,
INPP5J, OR52N2, RGS16, GNPTAB, CCND3, LCN2, COL22A1, TPRA1, TULP4, PGAM4, WASF1, LILRA5, ISLR2, PAQR4, CHP2, ZFX, SMIM17, GPR161, TMEM125, C3orf38, OR52B6, STXBP1, CD160, KRTAP5-2, CATIP,
MKLN1, ZIC2, BRAP, PPP1R3G, BLTP2, NFAT5, RAD52, ZNF211, CBFB, IFT74, CLCC1, RCBTB1, STAC3, UBE2L6, SDCBP2, TSBP1, LDLRAD4, ABHD15, ZNF219, C19orf18, PAN2, IL36RN, JAKMIP1, CNIH1, RDX,
IL20RB, SPATC1L, COX7A1, LCN12, SCAF4, SPTBN2, CELA3A, SMPD4, FOXJ1, UBOX5, TGM5, CHST12
